Transcription factor: TFAP2A (transcription factor AP-2 alpha)
Species: Homo sapiens
Database: ChEA3 tissue library, lung
Content: genes co-expressed with the factor in samples of this tissue

Co-expressed genes (300):
DHX37, CTB-60B18.22, LRPPRC, HJURP, AURKB, CDCA3, WDR4, CCDC137, DDX12P, GBX2, CT62, TROAP, RCC1, WDR70, MYBBP1A, PITX3, NOP2, RP11-474G23.1, AJM1, PKMYT1, RTEL1, CALR3, CHTF18, DAP3, RP11-22B23.1,
RAD54L, PPAN, GAPDH, ADRA2C, MCIDAS, CTD-2139B15.1, RAD51AP1, DDX27, TEAD4, RPS6KB2, CTPS1, AC006486.9, PEX14, RP11-49P4.7, VAX2, GPHN, AC005307.3, RFC5, HAPLN2, OR10AE3P, AC145212.1, DNAJC11, ACAD9, PUS1, RRM2,
KREMEN2, TRAIP, SACK1D, RP11-109L13.5, TFAP2C, MECR, KHDC4, H2BC13, BRME1, KIF4B, MAP3K14, ATXN7L2, PUS7, PTCD3, AF131216.1, RP11-475E11.9, H2AC3P, MELK, UFSP1, HNRNPAB, RRP7BP, EMG1, UBE2S, KCNK15, DDX31,
OR8B9P, CKS1B, H2AC10P, EXOSC3, IQGAP3, NDOR1, DBF4B, KIFC1, UNCX, ZNRF2P3, AC006538.4, RBM19, GARIN5A, RPS21, CDCA2, PDSS1, HROB, TAF13, SYCP2L, LARS2, CIP2A, FBF1, H2BC7, RBM15, WRAP53,
RP5-862P8.3, ID3, IGF2BP3, NCAPG2, CDCA8, FOXL2, BOLA2P1, FANCA, ABCC11, BUB1, CDC6, SMG5, TMEM79, MYO19, TEKT4P2, UBE2C, PMS2, INCENP, KLF2P3, H2AC11, SLC45A1, PFDN6, H3C8, C19orf81, FANCG,
ZNF786, RP11-977G19.10, PSMD1, BCL2L12, ADGRF3, CCDC142, KCTD13, CTB-14A14.2, HOXD11, UTP14A, ISL2, VSIG8, DAMA-236L13.20, MMP17, TGIF1, AC141586.5, SINHCAF, LNP1, RP11-96L14.8, REEP4, ALG8, DDN, SART3, ARHGEF39, TCHH,
GJB7, AC018712.2, TEDC1, HCG4P5, CDC45, DIAPH3, IGHMBP2, AC004987.10, PMS2P4, NCAPH, SF3B4, WT1, ORC1, DDX11, UBE2T, RTKN, USP39, NMT1, CRH, ZNF282, MCM10, THUMPD2, NUP43, VARS1, H4C3,
H4C16, MRPS30, MAGOHB, GATA4, PLEKHN1, RMND1, H2BC15, ANKRD63, HNRNPA2B1, POLR2A, AURKA, RP11-77K12.1, NKX2-8, H2BC4, C5orf34, TRIM37, REXO4, SHC1, ELAC2, RRP9, DNAAF19, PMS2P1, NAGS, RFC3, ANAPC7,
MNAT1, FZR1, KLF14, NUP35, CTB-60B18.23, RBM39, EZH2, NOM1, GSS, MSH2, TRMT11, CLNS1A, PRKDC, PIP5K1A, TRPC4AP, RP1-169K13.3, CCR10, USP5, RP11-1021N1.1, TMEM217, NUP155, TWNK, ALYREF, RPTOR, ADCK5,
ERCC6L, C1orf122, SLC5A6, NSUN2, ST7L, NOL10, TEDC2, NOP58, RNGTT, IFT80, TMEM259, DROSHA, PAX3, THOP1, EIF5A, PPAT, QSOX2, RAD18, POLR2D, SPC24, HOXC11, TRAP1, USP21, CSTF3, PCSK4,
CDC20, POLQ, ZNF653, RNF121, TFPI2, WDR3, POLR3B, PHOSPHO2, H4C5, ARL14, AUNIP, PHF20, ABCB8, SRSF2, ARTN, SRSF9, TICRR, RP11-262H14.5, RP11-53M11.5, CLPB, CLSPN, XXBAC-BPG246D15.9, TRAPPC14, GFM1, FASTKD4,
SNRPA, FAHD2A, INO80B, CDK8, EXOC6B, CROCCP2, POLR1A, TIGAR, SRPK1, TIMM44, CLTA, FLAD1, ASPHD1, L3HYPDH, ISYNA1, GPR19, NPM3, NPLOC4, MYBL2, PPIA, H4C8, DLGAP5, NOC4L, DLX2, METTL1
